REL (REL proto-oncogene, NF-kB subunit)
Homo sapiens, ChEA3 tissue library, innate immunity

Content: genes co-expressed with the factor in samples of this tissue

Co-expressed genes (300):
CFLAR DENND4A NONOP2 ETV3 NR4A3 SIAH2 CD83 STK4 NFKB1 EDEM1 HIVEP1 BIRC3 PPP1R15B FNBP1 TMEM39A NIBAN1 PRRG4 ANKRD33B WHAMM LRRK1 ATXN7 ARAP2 SPRED2 TANK NFAT5
UBR4 PTGER4 GLS INHBA TAB2 PLAGL1 INO80D ZNF800 TP53BP2 BAZ1A TRAF1 ZBTB38 RFTN1 RFFL HLA-L ALG2 DAPP1 RAB8B LAMP3 BTG1 SERPINB9 CCDC125 AC010733.5 MTND5P32 PPTC7
SINHCAF NDE1 ZFC3H1 PLEK HELB OTUD4 IER5 CYLD CDK12 CEP135 GPR157 CYTH1 TRAPPC10 MAFF BMAL2 MED13 ENTPD7 BAZ2A SRGN CD80 AC007256.5 RAP2C BCL2L11 PUS10 NAA25
MTCYBP23 ST8SIA4 CASP7 AL023806.1 NCR3LG1 NCOA3 CLINT1 NUB1 BIRC2 OTUD4P1 ATXN3 MYO1G HHLA1 POGLUT1 AFTPH L3MBTL4 TMEM131 FAM241A RASSF5 RNF115 ZNFX1 GNA13 TNFAIP3 AC092570.4 TYW5
WHAMMP3 ID2 DCP1A STK26 RC3H1 ELF4 ETV6 TTYH2 SLC9A8 ZBTB43 RP11-296C13.1 ZNF267 MTND5P24 GABRP FNBP4 JAK1 MTND2P18 LY75 B4GALNT2 RP2 CCR12P HIVEP2 TMCO5A CASZ1 GPR160
CLIC2 FUT4 RP11-104D21.2 SPTLC3 ARHGEF2 MTHFD2 SCGB3A2 RUNX1 RUBCN AEBP2 MTND4P35 PLAGL2 AC093166.3 CEP350 AHR NFKBIZ DENND1B RP11-326I11.1 RHOF CD274 DUSP5 STX17 MUC16 RP11-12N13.2 SIK3
RP11-285A15.1 OR6N1 CCR7 BRCA2 SPG11 MRPL2P1 USH1C KLF6 WASF1P1 CNTLN RCBTB2P1 MIER1 OR52H1 ADNP2 ZC3H11D USP12 MAP3K8 MTRFR RNF144B PRDM1 SLCO5A1 OR52Z1 MTND4P33 NEMP1 AP000705.8
MTATP6P14 C8A OR10A4 USP53 ATP11C AKR1B15 TMEM161BP1 RP11-47I22.4 HNRNPA1P31 HSH2D PRR30 AC007875.2 FMNL3 MTCO1P48 TOMM34 KLF5 MTND5P6 PURB ZNF620 CABS1 MUC3A CTD-2613O8.1 GPR183 IQCF6 DNAH11
CYTIP NPAP1P6 FAUP2 SINHCAFP1 JOSD1 KRTAP10-2 PNRC1 MTND4P22 C4orf51 CDC14A KDM6A MTCO1P45 OPN5 BACH1 ZNF670-ZNF695 ZNF734P CACNA1S CRLF2 MTND1P27 BRWD1P2 MTND5P30 ENPP7P3 VN1R68P WFDC9 MTCYBP7
RP11-956A19.1 TBC1D4 INO80C MTCO3P9 AP1S3 TSPY10 MTCYBP5 E2F4P1 MTCO3P38 AADACL4 OR52E5 MTCO2P6 BCL9P1 RP11-380D15.2 TRAV9-1 USP17L6P KRTAP11-1 AC073464.6 RP11-294C11.7 WIZP1 AC009299.4 BCL2 TMCC3 RP11-497J7.1 MTCYBP1
MTCO1P8 AC018717.2 MTCO3P10 OR2M4 MTND5P27 AC010967.1 SPATA31D2P POM121L2 OR2AP1 MTND4P27 OR52J3 RP11-434C1.5 OR8B1P LCE6A OR7E163P RP11-305F5.2 TAS2R16 RCC2P5 NEDD4 OR7E85P GSTA11P RP11-288D15.1 GUCY2EP KRT127P KRTAP10-3
OR13D2P RP11-736K12.1 XBP1 OR8B4 MTND5P3 AC073072.6 OR2T27 RP11-393N4.1 RP11-488L18.4 OR2G6 TAOK3 OR4N5 RP11-15J23.1 RP11-155N3.4 AC144838.2 RPL31P60 AC092601.1 OR5AZ1P MTND4P1 OR10D5P RNF138P2 WFDC6 RP11-154D9.1 RP11-464I4.1 OR51C4P
